# 4-aminobenzoic acid

Organism: Homo sapiens
Source: DSigDB
Evidence: text mining of abstracts

Genes named with it (1):
- TSPAN1 (tetraspanin 1): PMID 22994574, 20430842, 20550432, 20550432, 20550432, 20036732
